LINC00472 (Homo sapiens): relations recorded in MSigDB transcription factor motif sets

LINC00472 has its expression controlled by AR; ATF2; CEBPA; ESRRA; HOXA4; MAFG; MEF2A; MYOD1; NF1; NFE2L1; NFIL3; NR3C1; PAX4; RORA; SF1; SP1; TCF3.